# male meiosis cytokinesis

Organism: Rattus norvegicus
Source: Gene Ontology annotations
Aspect: biological process
Evidence codes: IBA biological aspect of ancestor

A cell cycle process that occurs as part of the male meiotic cell cycle and results in the division of the cytoplasm of a cell to produce two daughter cells.

Genes annotated directly (1):
- Shcbp1l (SHC binding and spindle associated 1 like): involved in, IBA

Identifier: GO:0007112
Synonyms: cytokinesis after male meiosis; cytokinesis involved in male meiotic cell cycle
Parent terms: is a meiotic cytokinesis; part of male meiotic nuclear division
